response to norepinephrine
Homo sapiens, Gene Ontology annotations

Any process that results in a change in state or activity of a cell or an organism (in terms of movement, secretion, enzyme production, gene expression, etc.) as a result of a norepinephrine stimulus. Norepinephrine is a catecholamine that has the formula C8H11NO3; it acts as a hormone, and as a neurotransmitter in most of the sympathetic nervous system.

Identifier: GO:0071873
Synonyms: response to noradrenaline stimulus; response to norepinephrine stimulus
Parent terms: is a response to catecholamine
Child terms with annotated genes: cellular response to norepinephrine stimulus (4)
Aspect: biological process
Evidence codes: IEA electronic annotation

Genes annotated directly (1):
- PRKD1 (protein kinase D1): involved in, IEA

Further genes annotated to more specific terms (3):
- APLP1 (amyloid beta precursor like protein 1)
- APP (amyloid beta precursor protein)
- MIR17 (microRNA 17)
